Gene set: Paragigantocellular reticular nucleus, lateral part
Species: Mus musculus
Database: Enrichr library Allen Brain Atlas
Set type: genes expressed above or below the brain average in a brain structure
Resource: http://www.brain-map.org/

Up-regulated or higher (301):
Snx8, Cass4, Dnai7, Apoa5, Ghrh, Rbm38, Top2a, Msgn1, Khk, Syt15, Gsdmd, Mospd3, Pax9, Arhgef37, Actbl2, Mrpl33, Mcc, Rcc1l, Dmrta1, Crbn, Trim36, Zbtb6, Sema4a, P2ry14, Kcna7,
Setbp1, Egf, Birc3, Grap2, CALML5, Hcrtr1, C16ORF78, Rgsl1, Myo1g, Ints9, Eif4b, Nr1h3, Shq1, Nfe2l2, Edem1, TAS2R1, Stox1, Zdhhc4, Frg1, Calcr, ZNF208, Spata9, Dnase1, Pcnx3, C10ORF2,
Zfp69, Casp8ap2, Sycp3, Ptprt, Fars2, Cav1, Adam19, Pde8a, Usp50, Zfp511, Ddb2, ZNF362, Cyp1b1, Naf1, Dock8, TAS2R60, Nrap, Tmc1, Tnni3k, Wnt10b, Dbp, Amdhd2, Nod2, Shroom1, Ucp3,
HLA-A, Abtb2, Smpx, Il12rb1, Med8, Mboat1, Tmco5a, Fmn1, Kctd5, Vsig10l, Frs3, Golga4, Prkab1, Gpr157, MS4A6A, Rab44, Slc15a5, Barhl1, Samd3, Irf6, Irgm1, Slc10a5, Sycn, Slc18a1, Il10ra,
Bik, Tmc3, Tigd4, Zdhhc21, Shh, Mefv, Gsdme, Rab32, Lrp2, Aass, Herc6, KIAA1751, Dkk4, Alg9, Cmtm3, Slc33a2, Accs, Ccr6, Lrsam1, Tmed1, Lyzl6, Xpnpep2, Cyp7a1, Tnfsf18, Edaradd,
Gpr183, Prrg1, Dapl1, Nrg4, Wdfy4, Parvb, Fam169a, Foxa3, Kdm5d, Acrbp, C20ORF195, C2cd4a, Spint4, Pou4f3, Or1d2, Tap1, Dusp2, Ttbk1, Ccr4, Pter, Tnnt2, Srms, Foxl1, Apoa1, Col9a1,
Wdr72, Gphb5, Fcgbp, Ccne2, Mapk12, Axin1, C1ORF74, Tph2, Or2c1, Or4c3, Fbxo17, Grin3b, Heatr6, Aanat, Slc6a14, Prodh2, Pgc, Klhl8, Il6ra, Ccs, Gna14, Lims1, Prrx2, Prrg4, KIAA1324L,
Spn, Ggt1, Atp4b, Gucy2f, Dlx2, Ciao2a, Mall, Utf1, Crygs, Pspn, Trdn, Gpha2, Sema5b, Stambpl1, Agr2, FAM90A1, Nxnl2, Zfp618, Krt4, Tnfrsf11b, Tnni3, Smurf1, Thtpa, Pak2, Rgs19,
Adgre1, Phkg1, Evx2, Zp2, Exosc1, Taf1d, Gp9, Flt3l, Wnt8b, Ahsg, Frem2, Ppp1r27, Umodl1, Krt28, Rnf213, Ttc9c, AKR1C3, Hnrnpr, Mmp3, Best2, Plac8, Tmem128, Slc11a2, Utp6, Pou4f1,
Gba1, Asb9, Tex28, Or4m1, Prss35, Cetn3, Asb11, Rwdd2b, Wbp2nl, Vac14, Ddx60, Lum, Prss42, Nudcd2, Hectd3, Scn9a, Engase, Rbm4b, Nod1, Tbx15, Fshb, Gbx2, Phox2a, Kcng1, Siah3,
Dbh, Foxr1, Sass6, Cavin1, Cd79b, Or13g1, Ms4a13, Gpn3, Relb, Parp16, Hmx1, Il18rap, S100a10, Gfap, Gpx7, Ing1, Pilrb1, Rap2c, Hilpda, Pdilt, Tm7sf2, Gpr55, Tiprl, Myo1a, Tmem125,
Fgfr4, St8sia4, ZNF559-ZNF177, Cln8, Hand1, Cd300lf, Prune2, LOC100505478, Pik3cg, Dnali1, Thada, Klk10, Slc1a7, Tas1r3, Cideb, Dpysl4, Hal, H3c8, Itpr3, Calcb, Ar, Elof1, Sfrp2, Trim28, Kcnk18,
Ccdc34

Down-regulated or lower (300):
Acox1 Acsbg1 Adgrl3 Ahctf1 Ahsa1 Ak1 Alas1 Alcam Amd1 Anapc16 Ano1 Ap3m1 Api5 Apip Aplp2 Arcn1 Arfgap2 Arhgap44 Armc1 Armc5 Atat1 Atp1b2 Atp5pd Atp6v0a2 Atp6v1b2
Barhl2 Bgn Bptf C12ORF55 C17ORF98 C1ORF43 C6ORF222 C7ORF25 Cabin1 Cavin3 Ccl24 Cct2 Cd200r1l Cd300a Cd9 Cdc27 Cdk17 Cert1 Chchd3 Chrnb2 Cirsr Clic1 Clip2 Clk4 Clnk
Clp1 Cnot3 Commd3 Cryzl1 Ctbp1 Ctdsp2 Ctsf Cul1 Cxcl14 Cyc1 Cyp11a1 Dctn1 Dgat2 Dip2a Dis3l2 Disp2 Dnajc4 Dner Dnm1 Drap1 Dtnb Dtx1 E2f1 Edc4 Eef1a1
Efcab5 Eif2ak2 Eif2b1 Epha6 Eps8l2 Ereg Ero1a Esam F8 Fam20a Fbxl14 Fbxo25 Fbxo4 Fcsk Fermt2 Fgf14 Fgfr3 Fkbp15 Flcn Fuca1 Fundc2 Fxr2 Gabbr1 Gja1 Gjb2
Gpr162 Gria2 Hacl2 Has2 Hmg20a Hnrnph3 Hnrnpk Hnrnpl Hnrnpu Hyou1 Iffo2 Ifnar1 Ift38 Imp3 Igfbpl1 Igsf8 Il10rb Ilf3 Ilk Ina Itgad Itgb8 Itpr1 Itpripl2 Ivd
Kcnf1 Kcnj9 Kdm5b Kif22 Krabd3 Kynu Lamb1 Lhx9 Lipc Lrrc4b Lztr1 Madd Maff Malt1 Mapk8ip1 Mapk8ip2 Mat2a Matr3 Mdga1 Mdh1 Mdm4 Med17 Metap2 Mllt1 Mprip
Mpv17l2 Mrpl2 Psap Myt1l Ncam2 Ncdn Ndel1 Ndfip1 Ndrg3 Ndufs1 Ndufs3 Nedd8 Nell2 Nktr Nob1 Nop2 Notch4 Nr2f2 Ntan1 Nucks1 Oaf Olig2 Otud6a P4hb Paf1
Pcmtd2 Pdcd4 Pde6d Pdha1 Pdss1 Pdx1 Pes1 Pex16 Pla2g4e Plagl1 Pmvk Pou3f2 Ppp2r3a Ppp6r2 Prpf6 Prrc2a Prrc2c Psmd3 Psmd4 Psmg1 Pthlh Ptk2 Lars1 Rab11b Rab11fip3
Rab3a Rangap1 Rarg Rbbp7 Rd3 Rdh10 Retreg2 Rgl1 Rhpn2 Rnf215 Rpf2 Rpgr Rpl31 Rps25 Rsbn1 Rtn4 Samsn1 Sap30bp Sbf1 Scrn1 Sdhc Senp2 Serpinb11 Setdb1 Sap130
Sgms1 Sh2b1 Shank2 Slc17a9 Slc25a27 Slc27a1 Slc39a7 Slc71a2 Slc7a4 Slf2 Smap2 Smarcc2 Snap25 Snx9 Sobp Sorbs2 Sorl1 Sos1 Spag9 Spcs1 Srek1 Srfbp1 Srsf6 St13 Stau2
Stk25 Stox2 Stx1b Syngr2 Syngr3 Tafa3 Tdrkh Tef Tfap2c Thrap3 Tial1 Tm2d3 Tmed10 Tmem108 Tmem68 Tnfsf13 Tnrc6b Tpsg1 Tril Trmt2a Tsku Tspan15 Ttc5 Ttyh3 Tubgcp5
Ubl3 Ubp1 Ucn Unc80 Utp11 Vegfa Vldlr Vtn Whr1 Ythdf3 Ywhae Zcchc18 Zdhhc7 Zfp12 Zfp207 Zfp239 Zfp36l1 Zfp523 Zfp664 Zhx2 Zmynd8 ZNF780A ZNF91 Zp1 Zwint
